Internal carotid agenesis
Homo sapiens, Enrichr library Rare Diseases AutoRIF ARCHS4 Predictions

Set type: genes associated with a disease
Resource: https://amp.pharm.mssm.edu/geneshot/

Genes (200):
PXDC1, SLCO1B1, ARHGEF10L, P4HB, SDS, SERPINA11, C4A, ACO1, HPR, FGG, SERPINC1, AFM, C4BPA, ITIH3, C8B, SPSB1, FMO5, RCN3, SDF4, UGT2B4, C5, HDLBP, CFB, SELENOP, ADH6,
APOA5, CFHR2, NID1, MLXIPL, F9, ASGR1, C3, FN1, ALB, H6PD, SPHK1, APOC4-APOC2, RP4-608O15.3, RP5-966M1.6, FNDC3B, C6, GYS2, LAMP1, TMEM63B, GLUD1, ANGPTL3, BAAT, PLG, ALDH4A1, C9,
CYP27A1, OAF, F2, GNS, CFI, ACOX2, HGD, C2, TDO2, SLC25A47, TBC1D2B, SERPING1, AMBP, LRP1, SERPINA1, SH3PXD2A, APOC3, ITIH2, F11, ARG1, GCKR, FAM20C, MGAT1, ITGB5, SLC38A3,
HAO1, F13B, HNMT, CFHR4, FGA, C1S, BHMT2, CYP2C9, FMO3, SERPINA7, HPX, AOX1, ABCB11, NUCB1, SLC22A7, CYP8B1, IL13RA1, HAO2, HPD, MRC2, GAA, SLC39A14, LAMB1, CFHR3, SLC12A4,
SLC22A1, UGT2B7, APCS, ASGR2, SNX9, POR, SERPINF1, C8A, CYB5R3, HSD17B6, ANG, CYP2E1, DPYS, ANO6, TF, PCK2, FKBP10, C1RL, PROC, PRODH2, NOMO1, C1R, CTSA, VTN, APOC1,
ACSM5, SERPIND1, ITIH1, PLOD1, C3P1, UGT2B10, MAT1A, EFEMP2, AGT, CYP2D6, ABCB4, MBL2, AGXT, UROC1, ORM1, SAA4, CPB2, ACSL4, A2M, OTC, AKR1C4, G6PC1, ORM2, SEC16B, ADH1B,
C4B, ABCG8, FTCD, MST1P2, SERPINF2, ADH4, F7, FGB, ADH1A, NAGLU, SLC39A7, HP, HGFAC, SERPINA4, PAH, RRBP1, APOC2, NOMO2, SEC61A1, MTND4P20, ATRN, TSPAN4, CYP4A11, ITIH4, INHBC,
BOK, CYP2C8, HPN, LAMC1, EPHX1, F5, APOH, A1CF, CFH, MST1, GJB1, UGT1A4, KNG1, DRAM1, SLC2A2, LAMB2, NR1H4, TNS3, PC, GLYCTK, TMBIM1, CFHR5, APOF, FGL1, NDST1
